Organism: Canis lupus familiaris
Source: Gene Ontology annotations
Aspect: biological process
Evidence codes: IEA electronic annotation

Genes annotated directly (2):
- TLR2 (toll like receptor 2): involved in, IEA
- TLR4 (toll like receptor 4): involved in, IEA

GO term: positive regulation of matrix metallopeptidase secretion
Any process that activates or increases the frequency, rate or extent of matrix metallopeptidase secretion.
Identifier: GO:1904466
Synonyms: positive regulation of MMP secretion; up regulation of matrix metallopeptidase secretion; up regulation of MMP secretion; up-regulation of matrix metallopeptidase secretion; up-regulation of MMP secretion; upregulation of matrix metallopeptidase secretion
Parent terms: is a positive regulation of protein secretion; is a regulation of matrix metallopeptidase secretion
Regulates: positively regulates matrix metallopeptidase secretion
